# protein C-terminal carboxyl O-methyltransferase activity (GO:0003880)

Organism: Homo sapiens
Source: miEAA, GO Annotations indirect mature

microRNAs (64):
- hsa-miR-106a-5p
- hsa-miR-106b-5p
- hsa-miR-1224-3p
- hsa-miR-124-3p
- hsa-miR-1260a
- hsa-miR-1260b
- hsa-miR-1292-3p
- hsa-miR-130b-3p
- hsa-miR-17-5p
- hsa-miR-20a-5p
- hsa-miR-20b-5p
- hsa-miR-210-3p
- hsa-miR-218-5p
- hsa-miR-219b-5p
- hsa-miR-26b-5p
- hsa-miR-302a-3p
- hsa-miR-302b-3p
- hsa-miR-302c-3p
- hsa-miR-302d-3p
- hsa-miR-302e
- hsa-miR-3120-5p
- hsa-miR-3145-5p
- hsa-miR-3179
- hsa-miR-331-3p
- hsa-miR-3650
- hsa-miR-3714
- hsa-miR-372-3p
- hsa-miR-373-3p
- hsa-miR-3910
- hsa-miR-4433a-5p
- hsa-miR-4433b-5p
- hsa-miR-4436b-3p
- hsa-miR-4438
- hsa-miR-4475
- hsa-miR-4797-5p
- hsa-miR-5009-3p
- hsa-miR-501-5p
- hsa-miR-506-3p
- hsa-miR-508-5p
- hsa-miR-519a-3p
- hsa-miR-519b-3p
- hsa-miR-519c-3p
- hsa-miR-519d-3p
- hsa-miR-520a-3p
- hsa-miR-520b-3p
- hsa-miR-520c-3p
- hsa-miR-520d-3p
- hsa-miR-520e-3p
- hsa-miR-526b-3p
- hsa-miR-6499-3p
- hsa-miR-6504-3p
- hsa-miR-6807-5p
- hsa-miR-6808-5p
- hsa-miR-6834-3p
- hsa-miR-6850-3p
- hsa-miR-6864-5p
- hsa-miR-6888-3p
- hsa-miR-6893-5p
- hsa-miR-7151-3p
- hsa-miR-7515
- hsa-miR-7845-5p
- hsa-miR-873-5p
- hsa-miR-93-5p
- hsa-miR-940
